Organism: Rattus norvegicus
Source: Gene Ontology annotations
Aspect: biological process
Evidence codes: IDA direct assay; IMP mutant phenotype; ISO sequence orthology

Genes annotated directly (4):
- Cartpt (CART prepropeptide): involved in, IDA PMID:20116848
- Chrnb2 (cholinergic receptor nicotinic beta 2 subunit): acts upstream of or within, ISO
- Grin2b (glutamate ionotropic receptor NMDA type subunit 2B): involved in, IMP PMID:40827489
- Ptger2 (prostaglandin E receptor 2): involved in, IDA PMID:10923657

Further genes annotated to more specific terms (7):
Ghrl, Pmch, Ptgdr, Ptgdrl1, Ptger4, Uts2, Uts2r

GO term: regulation of circadian sleep/wake cycle, REM sleep
Any process that modulates the frequency, rate or extent of rapid eye movement (REM) sleep.
Identifier: GO:0042320
Synonyms: regulation of REM sleep
Parent terms: is a regulation of circadian sleep/wake cycle, sleep
Regulates: regulates circadian sleep/wake cycle, REM sleep
Child terms with annotated genes: negative regulation of circadian sleep/wake cycle, REM sleep (2); positive regulation of circadian sleep/wake cycle, REM sleep (5)
